Organism: Homo sapiens
Source: Enrichr library PFOCR Pathways 2023
Set type: genes read from a pathway figure of a published paper
Resource: https://pfocr.wikipathways.org/

Genes (10):
CCL20 CXCL10 CXCL8 FOS IRF3 JUN LTA MYD88 TLR2 TLR4

Gene set: PMC3686618 F6
Study: PMC3686618
